Gene set: MP_ORTHOKERATOSIS
Species: Mus musculus
Database: MSigDB 2026.2.Mm, Mammalian Phenotype Ontology
Description: thickening of the stratum corneum of the epidermis (hyperkeratosis) with non-nucleated keratinocytes retained in this layer
Exact source: MP:0009675

Members (15):
- Card14 (caspase recruitment domain family, member 14)
- Cst6 (cystatin E/M)
- Ctsl (cathepsin L)
- Dgat2 (diacylglycerol O-acyltransferase 2)
- Flg (filaggrin)
- Foxp3 (forkhead box P3)
- Itgb2 (integrin beta 2)
- Krt2 (keratin 2)
- Lamc2 (laminin, gamma 2)
- Lbr (lamin B receptor)
- Lmna (lamin A)
- Mpzl3 (myelin protein zero-like 3)
- Scd1 (stearoyl-Coenzyme A desaturase 1)
- Tmem79 (transmembrane protein 79)
- Ttc7 (tetratricopeptide repeat domain 7)
